Organism: Mus musculus
Source: Enrichr library Azimuth 2023
Set type: marker genes of a cell type
Resource: https://azimuth.hubmapconsortium.org/

Genes (9):
- Galntl6 (UDP-N-acetyl-alpha-D-galactosamine:polypeptide N-acetylgalactosaminyltransferase-like 6)
- Vwc2l (von Willebrand factor C domain-containing protein 2-like)
- Robo1 (roundabout guidance receptor 1)
- Tox (thymocyte selection-associated high mobility group box)
- GM26883
- Tshz2 (teashirt zinc finger family member 2)
- Sgcz (sarcoglycan zeta)
- Cdh18 (cadherin 18)
- Erg (ETS transcription factor)

Set: Mouse Motor Cortex-cluster-Layer 5 Glutamatergic Neuron, Extratelencephalon-Projecting 2
